# adult antennal lobe projection neuron DL5 adPN

Organism: Drosophila melanogaster
Source: Alliance of Genome Resources curated wild-type expression

Adult uniglomerular antennal lobe projection neuron of the ad neuroblast (ALad1) with dendrites that mainly innervate antennal lobe glomerulus DL5. It is born from the 18th division of neuroblast ALad1 during embryogenesis (Yu et al., 2010). There is one of these per hemisphere, it fasciculates with the medial antennal lobe tract and it is cholinergic (Bates et al., 2020).

Genes expressed here (1):
- acj6 (abnormal chemosensory jump 6): (adult stage, in situ reporter) PMID:20808769

Identifier: FBbt:00067028
Synonyms: DL5 adPN; DL5_adPN
Parent terms: is a persistent antennal lobe projection neuron; is a antennal lobe projection neuron to mushroom body; is a adult antennal lobe projection neuron to lateral horn; is a adult cholinergic neuron; is a adult antennal lobe projection neuron DL5; is a adult uniglomerular antennal lobe projection neuron adPN
